# PMC8046804-41467 2021 22478 MOESM11 ESM.xlsx-Del AA-TCGA-Unnamed 20 TEAD1

Organism: Homo sapiens
Source: Enrichr library Rummagene transcription factors
Set type: gene sets mined from supplementary tables of open-access papers
Resource: https://rummagene.com/

Genes (25):
- FAM217A (family with sequence similarity 217 member A)
- EXOC2 (exocyst complex component 2)
- TUBB2A (tubulin beta 2A class IIa)
- GMDS (GDP-mannose 4,6-dehydratase)
- MYLK4 (myosin light chain kinase family member 4)
- NQO2 (N-ribosyldihydronicotinamide:quinone dehydrogenase 2)
- FOXC1 (forkhead box C1)
- HUS1B (HUS1 checkpoint clamp component B)
- PRP4K (pre-mRNA processing factor kinase PRP4K)
- PSMG4 (proteasome assembly chaperone 4)
- TUBB2B (tubulin beta 2B class IIb)
- FOXF2 (forkhead box F2)
- FOXQ1 (forkhead box Q1)
- SERPINB9 (serpin family B member 9)
- PXDC1 (PX domain containing 1)
- RIPK1 (receptor interacting serine/threonine kinase 1)
- ECI2 (enoyl-CoA delta isomerase 2)
- SERPINB1 (serpin family B member 1)
- SERPINB6 (serpin family B member 6)
- IRF4 (interferon regulatory factor 4)
- FAM50B (family with sequence similarity 50 member B)
- SLC22A23 (solute carrier family 22 member 23)
- WRNIP1 (WRN helicase interacting protein 1)
- BPHL (biphenyl hydrolase like)
- DUSP22 (dual specificity phosphatase 22)

Study: PMC8046804
